Mood Disorders
Homo sapiens, DisGeNET, curated associations

UMLS: C0525045
Class: Mental or Behavioral Dysfunction

Associated genes (168):
- NR3C1: score 0.60; CTD, PSYGENET; 6 papers
- SLC6A4: score 0.60; CTD, PSYGENET; 6 papers
- POLG: score 0.52; PSYGENET; 1 papers
- ADCY8: score 0.51; CTD, PSYGENET; 4 papers
- DRD2: score 0.50; PSYGENET; 5 papers
- NCAM1: score 0.42; PSYGENET; 2 papers
- BDNF: score 0.40; PSYGENET; 5 papers
- COMT: score 0.40; PSYGENET; 5 papers
- CREB1: score 0.40; PSYGENET; 5 papers
- CRH (corticotropin releasing hormone): score 0.40; PSYGENET; 5 papers
- DRD4: score 0.40; PSYGENET; 5 papers
- FKBP5: score 0.40; PSYGENET; 5 papers
- HTR1A: score 0.40; PSYGENET; 5 papers
- HTR2A: score 0.40; PSYGENET; 5 papers
- MAOA (monoamine oxidase A): score 0.40; PSYGENET; 5 papers
- P2RX7: score 0.40; PSYGENET; 5 papers
- TH: score 0.40; PSYGENET; 5 papers
- CLOCK: score 0.40; PSYGENET; 5 papers
- DISC1: score 0.40; PSYGENET; 5 papers
- CACNA1C: score 0.39; PSYGENET; 5 papers
- TPH1: score 0.39; PSYGENET; 5 papers
- TPH2: score 0.39; PSYGENET; 5 papers
- GSK3B: score 0.38; PSYGENET; 2 papers
- NPY: score 0.38; PSYGENET; 5 papers
- WFS1: score 0.38; PSYGENET; 5 papers
- TAC1: score 0.37; PSYGENET; 5 papers
- TNF: score 0.37; PSYGENET; 4 papers
- CRHR1: score 0.36; PSYGENET; 5 papers
- HTR2C: score 0.35; PSYGENET; 5 papers
- NTRK2: score 0.35; PSYGENET; 5 papers
- ABO: score 0.34; PSYGENET; 4 papers
- DBH: score 0.34; PSYGENET; 4 papers
- ESR1: score 0.34; PSYGENET; 4 papers
- GABRA1 (gamma-aminobutyric acid type A receptor subunit alpha1): score 0.34; PSYGENET; 4 papers
- HP: score 0.34; PSYGENET; 2 papers
- OPRK1: score 0.34; PSYGENET; 4 papers
- PRL: score 0.34; PSYGENET; 1 papers
- SLC6A3 (solute carrier family 6 member 3): score 0.34; PSYGENET; 4 papers
- GPR50: score 0.34; PSYGENET; 4 papers
- AKT1: score 0.33; PSYGENET; 2 papers
- AVPR1B: score 0.33; PSYGENET; 4 papers
- DLG4: score 0.33; PSYGENET; 3 papers
- DRD3: score 0.33; PSYGENET; 4 papers
- FGF2: score 0.33; PSYGENET; 3 papers
- GNB3: score 0.33; PSYGENET; 2 papers
- MCHR1: score 0.33; PSYGENET; 2 papers
- GRIN2A: score 0.33; PSYGENET; 3 papers
- HTR5A: score 0.33; PSYGENET; 3 papers
- MTHFR: score 0.33; PSYGENET; 4 papers
- PDYN: score 0.33; PSYGENET; 5 papers
- RELN: score 0.33; PSYGENET; 1 papers
- S100B: score 0.33; PSYGENET; 2 papers
- SIRT2 (sirtuin 2): score 0.33; PSYGENET; 1 papers
- DTNBP1: score 0.33; PSYGENET; 3 papers
- ZNF804A: score 0.33; PSYGENET; 2 papers
- PROKR2 (prokineticin receptor 2): score 0.33; PSYGENET; 3 papers
- DAOA (D-amino acid oxidase activator): score 0.33; PSYGENET; 5 papers
- AR: score 0.32; PSYGENET; 1 papers
- BMAL1 (basic helix-loop-helix ARNT like 1): score 0.32; PSYGENET; 2 papers
- ATP2A2 (ATPase sarcoplasmic/endoplasmic reticulum Ca2+ transporting 2): score 0.32; PSYGENET; 2 papers
- CRHBP: score 0.32; PSYGENET; 2 papers
- CRHR2: score 0.32; PSYGENET; 3 papers
- CYP2D6: score 0.32; PSYGENET; 1 papers
- DLG3 (discs large MAGUK scaffold protein 3): score 0.32; PSYGENET; 2 papers
- GAD1: score 0.32; PSYGENET; 1 papers
- GAD2: score 0.32; PSYGENET; 1 papers
- GRIK2: score 0.32; PSYGENET; 1 papers
- GRM3: score 0.32; PSYGENET; 2 papers
- HCRTR1: score 0.32; PSYGENET; 1 papers
- HTR3A: score 0.32; PSYGENET; 2 papers
- HTR6: score 0.32; PSYGENET; 3 papers
- IMPA2: score 0.32; PSYGENET; 2 papers
- MAOB: score 0.32; PSYGENET; 3 papers
- MAP2: score 0.32; PSYGENET; 1 papers
- NTF3: score 0.32; PSYGENET; 1 papers
- SERPINA1: score 0.32; PSYGENET; 2 papers
- PLA2G1B: score 0.32; PSYGENET; 2 papers
- SLC6A2: score 0.32; PSYGENET; 3 papers
- SMS: score 0.32; PSYGENET; 1 papers
- TACR1: score 0.32; PSYGENET; 5 papers
- TIMELESS: score 0.32; PSYGENET; 2 papers
- DISC2: score 0.32; PSYGENET; 2 papers
- GAL: score 0.32; PSYGENET; 5 papers
- PROK2: score 0.32; PSYGENET; 1 papers
- ADCY7: score 0.31; PSYGENET; 1 papers
- ADORA2A: score 0.31; PSYGENET; 1 papers
- ADRA2A: score 0.31; PSYGENET; 2 papers
- ADRB1: score 0.31; PSYGENET; 2 papers
- ANK3: score 0.31; PSYGENET; 2 papers
- ARRB2: score 0.31; PSYGENET; 1 papers
- CHRM2 (cholinergic receptor muscarinic 2): score 0.31; PSYGENET; 1 papers
- DAO: score 0.31; PSYGENET; 1 papers
- DNMT1: score 0.31; PSYGENET; 1 papers
- DNMT3B: score 0.31; PSYGENET; 1 papers
- GABRA5: score 0.31; PSYGENET; 1 papers
- GABRA6: score 0.31; PSYGENET; 1 papers
- GABRB2: score 0.31; PSYGENET; 1 papers
- GABRD: score 0.31; PSYGENET; 1 papers
- HIF1A (hypoxia inducible factor 1 subunit alpha): score 0.31; PSYGENET; 1 papers
- HSPA4: score 0.31; PSYGENET; 1 papers
- HTR1B: score 0.31; PSYGENET; 4 papers
- HTR4 (5-hydroxytryptamine receptor 4): score 0.31; PSYGENET; 2 papers
- IL9R (interleukin 9 receptor): score 0.31; PSYGENET; 1 papers
- NPY2R: score 0.31; PSYGENET; 2 papers
- NTRK3: score 0.31; PSYGENET; 1 papers
- NTSR1: score 0.31; PSYGENET; 1 papers
- PFKL: score 0.31; PSYGENET; 1 papers
- PNOC: score 0.31; PSYGENET; 1 papers
- RARA: score 0.31; PSYGENET; 1 papers
- SAT1: score 0.31; PSYGENET; 1 papers
- SLC1A2: score 0.31; PSYGENET; 1 papers
- SPR: score 0.31; PSYGENET; 1 papers
- SST: score 0.31; CTD; 1 papers
- TBX1: score 0.31; PSYGENET; 2 papers
- TGFB1: score 0.31; PSYGENET; 1 papers
- TSNAX: score 0.31; PSYGENET; 1 papers
- VEGFA: score 0.31; PSYGENET; 2 papers
- VGF: score 0.31; PSYGENET; 1 papers
- HCN4 (hyperpolarization activated cyclic nucleotide gated potassium channel 4): score 0.31; PSYGENET; 1 papers
- SIGMAR1: score 0.31; PSYGENET; 1 papers
- RNPS1: score 0.31; PSYGENET; 1 papers
- VPS13A: score 0.31; PSYGENET; 1 papers
- CRTC1: score 0.31; PSYGENET; 1 papers
- SIRT1: score 0.31; PSYGENET; 2 papers
- HPGDS: score 0.31; PSYGENET; 1 papers
- FEV: score 0.31; PSYGENET; 1 papers
- HES6: score 0.31; PSYGENET; 1 papers
- SLC12A5: score 0.31; PSYGENET; 1 papers
- SLC5A7: score 0.31; PSYGENET; 1 papers
- FTO (FTO alpha-ketoglutarate dependent dioxygenase): score 0.31; PSYGENET; 1 papers
- TSNAX-DISC1: score 0.31; PSYGENET; 1 papers
- ADCY3: score 0.30; PSYGENET; 1 papers
- ADRA1B: score 0.30; PSYGENET; 1 papers
- ADRA2C: score 0.30; PSYGENET; 1 papers
- AMBP: score 0.30; CTD; 1 papers
- CACNA1D: score 0.30; PSYGENET; 1 papers
- DCTN1: score 0.30; CTD; 1 papers
- DUSP6: score 0.30; PSYGENET; 1 papers
- FOSB: score 0.30; PSYGENET; 1 papers
- GAP43: score 0.30; PSYGENET; 1 papers
- GLUL: score 0.30; PSYGENET; 1 papers
- HTT: score 0.30; PSYGENET; 2 papers
- HDAC1: score 0.30; PSYGENET; 1 papers
- HDAC2 (histone deacetylase 2): score 0.30; PSYGENET; 2 papers
- HSP90AA1: score 0.30; PSYGENET; 1 papers
- HTR7 (5-hydroxytryptamine receptor 7): score 0.30; PSYGENET; 1 papers
- LDHA: score 0.30; PSYGENET; 1 papers
- NFKB1: score 0.30; PSYGENET; 1 papers
- NTS: score 0.30; PSYGENET; 1 papers
- TBC1D25: score 0.30; PSYGENET; 1 papers
- OXT: score 0.30; PSYGENET; 1 papers
- PFKFB3: score 0.30; PSYGENET; 1 papers
- PMCH (pro-melanin concentrating hormone): score 0.30; PSYGENET; 1 papers
- PPARG: score 0.30; PSYGENET; 1 papers
- PRNP: score 0.30; PSYGENET; 1 papers
- PTGS2: score 0.30; PSYGENET; 1 papers
- S100A10: score 0.30; PSYGENET; 1 papers
- SSTR3: score 0.30; PSYGENET; 1 papers
- KAT2B: score 0.30; PSYGENET; 1 papers
- ERDA1: score 0.30; PSYGENET; 1 papers
- RGS6 (regulator of G protein signaling 6): score 0.30; PSYGENET; 1 papers
- HDAC4: score 0.30; PSYGENET; 1 papers
- TNFSF13B: score 0.30; PSYGENET; 1 papers
- BSCL2: score 0.30; PSYGENET; 1 papers
- SERTAD1 (SERTA domain containing 1): score 0.30; PSYGENET; 1 papers
- KCNK9: score 0.30; PSYGENET; 1 papers
- SMOX: score 0.30; PSYGENET; 1 papers
- KCTD12: score 0.30; PSYGENET; 1 papers
